GO term: extrinsic component of phagophore assembly site membrane
Species: Saccharomyces cerevisiae S288C
Database: Gene Ontology annotations
Description: The component of the phagophore assembly site membrane consisting of gene products and protein complexes that are loosely bound to one of its surfaces, but not integrated into the hydrophobic region.
Identifier: GO:0097632
Synonyms: extrinsic to phagophore assembly site membrane
Parent terms: is a extrinsic component of organelle membrane; part of phagophore assembly site membrane
Aspect: cellular component
Evidence codes: IDA direct assay

Genes annotated directly (2):
- ATG2 (Atg2p): located in, IDA PMID:11382760
- ATG7 (Atg7p): located in, IDA PMID:10233148
